Activation of the mRNA upon binding of the cap-binding complex and eIFs, and subsequent binding to 43S
Homo sapiens, Harmonizome dataset Reactome Pathways 2024

Link: https://reactome.org/PathwayBrowser/#/R-HSA-72662
Set type: pathway
Association: protein-pathway associations from curated pathways
Measurement: association by literature curation

Genes (60):
- EIF1AX (eukaryotic translation initiation factor 1A X-linked)
- EIF2S1 (eukaryotic translation initiation factor 2 subunit alpha)
- EIF2S2 (eukaryotic translation initiation factor 2 subunit beta)
- EIF2S3 (eukaryotic translation initiation factor 2 subunit gamma)
- EIF3A (eukaryotic translation initiation factor 3 subunit A)
- EIF3B (eukaryotic translation initiation factor 3 subunit B)
- EIF3C (eukaryotic translation initiation factor 3 subunit C)
- EIF3D (eukaryotic translation initiation factor 3 subunit D)
- EIF3E (eukaryotic translation initiation factor 3 subunit E)
- EIF3F (eukaryotic translation initiation factor 3 subunit F)
- EIF3G (eukaryotic translation initiation factor 3 subunit G)
- EIF3H (eukaryotic translation initiation factor 3 subunit H)
- EIF3I (eukaryotic translation initiation factor 3 subunit I)
- EIF3J (eukaryotic translation initiation factor 3 subunit J)
- EIF3K (eukaryotic translation initiation factor 3 subunit K)
- EIF3L (eukaryotic translation initiation factor 3 subunit L)
- EIF3M (eukaryotic translation initiation factor 3 subunit M)
- EIF4A1 (eukaryotic translation initiation factor 4A1)
- EIF4A2 (eukaryotic translation initiation factor 4A2)
- EIF4B (eukaryotic translation initiation factor 4B)
- EIF4E (eukaryotic translation initiation factor 4E)
- EIF4EBP1 (eukaryotic translation initiation factor 4E binding protein 1)
- EIF4G1 (eukaryotic translation initiation factor 4 gamma 1)
- EIF4H (eukaryotic translation initiation factor 4H)
- FAU (FAU ubiquitin like and ribosomal protein S30 fusion)
- PABPC1 (poly(A) binding protein cytoplasmic 1)
- RPS10 (ribosomal protein S10)
- RPS11 (ribosomal protein S11)
- RPS12 (ribosomal protein S12)
- RPS13 (ribosomal protein S13)
- RPS14 (ribosomal protein S14)
- RPS15 (ribosomal protein S15)
- RPS15A (ribosomal protein S15a)
- RPS16 (ribosomal protein S16)
- RPS17 (ribosomal protein S17)
- RPS18 (ribosomal protein S18)
- RPS19 (ribosomal protein S19)
- RPS2 (ribosomal protein S2)
- RPS20 (ribosomal protein S20)
- RPS21 (ribosomal protein S21)
- RPS23 (ribosomal protein S23)
- RPS24 (ribosomal protein S24)
- RPS25 (ribosomal protein S25)
- RPS26 (ribosomal protein S26)
- RPS27 (ribosomal protein S27)
- RPS27A (ribosomal protein S27a)
- RPS27L (ribosomal protein S27 like)
- RPS28 (ribosomal protein S28)
- RPS29 (ribosomal protein S29)
- RPS3 (ribosomal protein S3)
- RPS3A (ribosomal protein S3A)
- RPS4X (ribosomal protein S4 X-linked)
- RPS4Y1 (ribosomal protein S4 Y-linked 1)
- RPS4Y2 (ribosomal protein S4 Y-linked 2)
- RPS5 (ribosomal protein S5)
- RPS6 (ribosomal protein S6)
- RPS7 (ribosomal protein S7)
- RPS8 (ribosomal protein S8)
- RPS9 (ribosomal protein S9)
- RPSA (ribosomal protein SA)
